Organism: Rattus norvegicus
Source: Gene Ontology annotations
Aspect: cellular component
Further genes annotated only to more specific terms: 1262
Evidence codes: IDA direct assay; ISO sequence orthology

Genes annotated directly (2):
- Rab14 (RAB14, member RAS oncogene family): located in, IDA PMID:15004230
- Yipf5 (Yip1 domain family, member 5): located in, ISO

GO term: nuclear outer membrane-endoplasmic reticulum membrane network
The continuous network of membranes encompassing the nuclear outer membrane and the endoplasmic reticulum membrane.
Identifier: GO:0042175
Synonyms: nuclear membrane-endoplasmic reticulum continuum; nuclear membrane-ER network
Parent terms: is a membrane; part of endomembrane system
Child terms with annotated genes: nuclear outer membrane (33); annulate lamellae (7); endoplasmic reticulum membrane (1236); Nem1-Spo7 phosphatase complex (2)
